Organism: Schizosaccharomyces pombe
Source: PomBase single-locus phenotype annotations

Genes whose perturbation gives this phenotype (7):
- cds1 (replication checkpoint kinase cds1): cds1+ (wild_type, Overexpression, cell growth assay) PMID:10036242
- chk1 (protein kinase Chk1): chk1+ (wild_type, Overexpression, cell growth assay) PMID:10036242
- cid1 (terminal uridylyltransferase Cid1): cid1+ (wild_type, Overexpression, cell growth assay) PMID:10036242
- mix23 (protein mix23): cid2+ (wild_type, Overexpression, cell growth assay) PMID:10036242
- rhp6 (ubiquitin-conjugating enzyme E2 2): rhp6-788 (unknown, Not assayed or wild type, cell growth assay) PMID:10224243; rhp6-1176 (unknown, Not assayed or wild type, cell growth assay) PMID:10224243
- rpn11 (proteasome regulatory particle lid subunit RPN11): rpn11+ (wild_type, Overexpression, cell growth assay) PMID:10036242
- suc22 (ribonucleotide reductase small subunit Suc22): suc22+ (wild_type, Overexpression, cell growth assay) PMID:10036242

Phenotype: resistance to caffeine during cellular response to hydroxyurea
An increased chemical resistance phenotype observed in the vegetative growth phase of the life cycle in which cells grow in the presence of a higher concentration of caffeine than normal during a cellular response to hydroxyurea.
Identifier: FYPO:0003668
Synonyms: resistance to caffeine during cellular response to HU; resistance to caffeine during cellular response to hydroxyurea during vegetative growth; resistant to caffeine during cellular response to hydroxyurea
Parent terms: is a resistance to caffeine
